sodium channel inhibitor activity
Gallus gallus, Gene Ontology annotations

Binds to and stops, prevents, or reduces the activity of a sodium channel.

Identifier: GO:0019871
Parent terms: is a ion channel inhibitor activity; is a sodium channel regulator activity
Aspect: molecular function
Evidence codes: IBA biological aspect of ancestor; IEA electronic annotation

Genes annotated directly (4):
- COMMD1 (copper metabolism domain containing 1): enables, IEA
- NEDD4 (NEDD4 E3 ubiquitin protein ligase): enables, IBA; IEA
- NEDD4L (NEDD4 like E3 ubiquitin protein ligase): enables, IBA; IEA
- PCSK9 (proprotein convertase subtilisin/kexin type 9): enables, IEA
